Gene list: MP:0004782 abnormal surfactant physiology
Species: Mus musculus
Database: Enrichr library MGI Mammalian Phenotype 2017
Set type: genes associated with a phenotype

Genes (11):
- Abca3 (ATP-binding cassette, sub-family A member 3)
- Adgrf5 (adhesion G protein-coupled receptor F5)
- Esr2 (estrogen receptor 2 (beta))
- Gak (cyclin G associated kinase)
- Lpcat1 (lysophosphatidylcholine acyltransferase 1)
- Nos2 (nitric oxide synthase 2, inducible)
- Prdx6 (peroxiredoxin 6)
- SERPINB1
- Sftpa1 (surfactant associated protein A1)
- Sftpc (surfactant associated protein C)
- Sftpd (surfactant associated protein D)
